Organism: Homo sapiens
Source: Harmonizome dataset GeneSigDB Published Gene Signatures
Set type: PubMedID
Association: gene-PubMedID associations by PubMedID of publication reporting gene signature
Measurement: association by data aggregation

Genes (17):
ARHGEF2, CBL, CMKLR1, EZR, FOS, GPR65, MYBL1, MYBL2, NF2, NOTCH4, RAB17, RAB24, RBL1, SHC1, SKIL, SMARCB1, VAV1

Gene set: 16674811-Table2
Study: PMID:16674811
Link: http://genesigdb.org/genesigdb/signaturedetail.jsp?signatureId=16674811-Table2
